# glucose-6-phosphate dehydrogenase activity

Organism: Escherichia coli K-12
Source: Gene Ontology annotations
Aspect: molecular function
Evidence codes: IBA biological aspect of ancestor; IDA direct assay; IEA electronic annotation; IMP mutant phenotype

Catalysis of the reaction: D-glucose 6-phosphate + NADP+ = D-glucono-1,5-lactone 6-phosphate + NADPH + H+.

Genes annotated directly (1):
- zwf (NADP(+)-dependent glucose-6-phosphate dehydrogenase): enables, IDA PMID:4401601; IMP PMID:4869212; IEA; IBA

Identifier: GO:0004345
Synonyms: 6-phosphoglucose dehydrogenase activity; D-glucose 6-phosphate dehydrogenase activity; G6PDH; glucose 6-phosphate dehydrogenase (NADP) activity; glucose-6-phosphate 1-dehydrogenase activity; NADP-dependent glucose 6-phosphate dehydrogenase activity
Parent terms: is a oxidoreductase activity, acting on the CH-OH group of donors, NAD or NADP as acceptor
